PRDM9 (Homo sapiens): relations recorded in curated interaction databases

PRDM9 interacts with CCT6A (IntAct/BioGRID) [PMID 30021884]; CDC14C (IntAct/BioGRID) [PMID 24981860]; CHCHD2 (IntAct/BioGRID) [PMID 24981860]; GRHPR (IntAct/BioGRID) [PMID 24981860]; SQSTM1 (IntAct/BioGRID) [PMID 24981860]; YBX1 (IntAct/BioGRID) [PMID 24981860].